Organism: Danio rerio
Source: ZFIN single-gene phenotypes, by affected structure or process
Aspect: biological process

Genes whose perturbation gives this phenotype (3):
- polr1a (RNA polymerase I subunit A): (delayed) polr1a<hi3639Tg/hi3639Tg> ZDB-PUB-150429-13
- rad21a (RAD21 cohesin complex component a): (process quality) rad21a<nz171/nz171> (AB) ZDB-PUB-070629-1
- shank3b (SH3 and multiple ankyrin repeat domains 3b): (disrupted) shank3b<fdu201/fdu201>; fdu101Tg ZDB-PUB-180406-5

Further genes annotated to more specific terms (270):
hdac3, ulk2, pigk, fezf2, unm_tm46z, ntn1a, sema3aa, asah1b, fgf8a, rtn4a, igsf10, unm_tm43, prickle1a, rb1, rtn4r, trip4, cars2, disp1, rbm7, ahi1, dcc, notch1a, rgs4, chrna1, gars1,
unm_tj256, unm_p32cqeg, rpgrb, cxcl12b, smn1, brd, tbx6, alcamb, cplx4a, si:ch211-185a18.2, lef1, ppp4ca, ntn1b, smo, appb, robo2, late, robo3, fus, mapk8ip3, unm_tm276y, col6a4b, daam1a, ext2, olfm1a,
plod3, kif5aa, bluk, walk, ap1s1, slc35b2, dnase1l1l, itga8, dld, pax2a, slc33a1, kif17, dzip1, bdnf, olfm2a, lamc1, wnt11, als2b, mecp2, shha, grna, katna1, nr4a2b, ncam1b, med12,
col19a1, sema3d, spg11, pard3ab, gna, mfn2, woe, fmr1, beyo, miss, ift70, chd7, esa, auts2a, il1rapl1b, tenm4, tmem41b, spast, cxcr4b, mkn, apobec2a, nos1, atl1, atg4da, foxd1,
ndrg4, mir125b-1, capn1a, mio, cdh2, l1camb, emx2, scrib, plxna3, vegfc, lhx2b, pitpnaa, exa, unm_tc38, cc2d2a, gas7a, washc5, prmt8b, adcy8, gle1, tardbpb, tncb, prkci, ninl, st8sia2,
tps, glrx2, dusp26, lama1, clew, boj, isl1a, gdf6a, dpysl2b, exosc3, chp1, apobec2b, ascc1, kifbp, cnr1, ache, unm_ty6z, ncam1a, brek, nek2, rgd, neurog1, cpsf1, cdipt, anos1a,
tard, mycbp2, ptprfb, ptprfa, mapk3, prdm14, phox2a, ndr2, islr2, col4a5, sema5a, col6a4a, mich, shir, eys, tcf7l1b, cxcl12a, loe, pdzd7a, trarg1a, ddl, cacna1da, s1pr2, unm_ty31y, fgf19,
rtn4b, hnrnpr, ascl1a, musk, flt4, dhv, kif7, ptch2, nkx2.2a, cyfip2, tmem59l, ccdc80l1, apc, lamb1a, vangl2, fuzz, cdh4, rpgrip1, tpp1, atoh7, kif22, mmp2, ttn.2, myo7aa, fzd3a,
myf6, pink1, ctbp2l, rab8a, col6a2, unm_tm147z, unm_tv59z, emx3, fbxo5, nedd1, scn1bb, notum2, l1cama, agrn, lgr4, lpin1a, tot, slc17a8, mmp14a, bln, aldh1a2, bbs4, top2b, extl3, cln3,
kif15, zfyve26, gli1, unm_tk48z, slbp, unm_tv56, cdh23, gmds, ist1, unm_tw3z, tlcd3ba, nsfa, coro1a, slc17a6b, srrm4, dpysl3, dagla, nrp1a, unm_tc265y, boc, cntn2, rp2, dla, kif3b, insm1a,
nr4a2a, pcdh15a, gli2a, kif3a, chodl, ncoa3, mib1, ndrg2, gli2b, kof, unm_tp32, exosc8, kctd13, col6a3, fam53b, dync1h1, ccsapb, tppp2, cdh11, unm_ty77z

Phenotype: neuron development
The process whose specific outcome is the progression of a neuron over time, from initial commitment of the cell to a specific fate, to the fully functional differentiated cell.
Identifier: GO:0048666
Parent terms: is a cell development; part of neuron differentiation
Child terms with annotated genes: noradrenergic neuron development (1); neuron recognition (14); central nervous system neuron development (30); neuron projection development (225); neuromast hair cell development (10); photoreceptor cell development (24); neuron maturation (4); cell morphogenesis involved in neuron differentiation (224); peripheral nervous system neuron development (6); inner ear receptor cell development (4)
